Organism: Bos taurus
Source: Gene Ontology annotations
Aspect: molecular function
Evidence codes: IEA electronic annotation; ISS sequence or structural similarity

Genes annotated directly (1):
- RIDA: enables, ISS; IEA

GO term: 2-iminopropanoate deaminase activity
Catalysis of the reaction: 2-iminopropanoate + H2O = NH4+ + pyruvate.
Identifier: GO:0120243
Parent terms: is a 2-iminobutanoate/2-iminopropanoate deaminase activity
